Organism: Mus musculus
Source: Alliance of Genome Resources disease annotations
Evidence codes: IEA electronic annotation

Associated genes (1):
- Nefl (neurofilament, light polypeptide): implicated via orthology, IEA based on NEFL (Hsa)

Disease: Charcot-Marie-Tooth disease type 1F
A Charcot-Marie-Tooth disease type 1 that has material basis in mutation in the NEFL gene.
Identifier: DOID:0110149
Synonyms: Charcot-Marie-Tooth disease, demyelinating, type 1F; Charcot-Marie-Tooth neuropathy, type 1F; CMT 1F; CMT1F
Parent terms: is a Charcot-Marie-Tooth disease type 1; is a autosomal dominant disease; is a autosomal recessive disease
